cerebellum lateral part marginal layer
Mus musculus, Alliance of Genome Resources curated wild-type expression

Identifier: EMAPA:25085
Parent terms: part of cerebellum lateral part
Aspect: anatomical structure

Genes expressed here (2):
- Slitrk5 (SLIT and NTRK-like family, member 5): (TS26, RNA in situ) PMID:19924824
- Sod2 (superoxide dismutase 2, mitochondrial): (TS26, RNA in situ) PMID:21710439
